Organism: Homo sapiens
Source: Enrichr library ENCODE TF ChIP-seq 2015 (part 1 of 2)
Set type: target genes near binding peaks of a transcription factor in ChIP experiments
Resource: http://genome.ucsc.edu/ENCODE/downloads.html

Genes (4137):
A1BG, AAGAB, AAMP, AASDH, ABCA5, ABCA7, ABCB10, ABCC3, ABCC4, ABCC5, ABCD3, ABCF2, ABHD11, ABHD13, ABHD17A, ABHD17B, ABHD17C, ABHD18, ABHD3, ABHD6, ABI3BP, ABLIM3, ABR, ABRAXAS1, ABT1,
ABTB3, ACAA2, ACAD10, ACAD11, ACAD8, ACADSB, ACBD3, ACER2, ACER3, ACLY, ACOT1, ACOX3, ACP2, ACP7, ACRBP, ACSF2, ACSL1, ACTA2, ACTN4, ACTR10, ACTR3, ACTR5, ACVR1B, ADA, ADAMTS17,
ADAMTSL4, ADARB1, ADCK5, ADCY3, ADH5, ADHFE1, ADIPOR2, ADM2, ADPGK, ADPRH, ADRA2A, ADSS1, AEN, AFDN-DT, AFG3L1P, AFG3L2, AFTPH, AGAP1, AGBL4, AGBL5, AGL, AGO3, AGPAT3, AGR3, AHCYL2,
AHI1, AHI1-DT, AHNAK2, AIFM2, AIG1, AIRIM, AJAP1, AK1, AK2, AK5, AK8, AK9, AKAP5, AKAP9, AKIRIN2, AKR7A2, AKR7A3, AKR7L, AKT1, AKT2, ALDH1A3, ALDH1L2, ALDH3A2, ALDH4A1, ALDOC,
ALG12, ALG14, ALKBH1, ALKBH2, ALKBH3, ALKBH7, ALOX12B, ALOX15P1, ALPK1, ALYREF, AMDHD2, AMFR, AMH, AMIGO1, AMOT, AMOTL1, AMPD2, AMT, AMZ2, ANAPC1, ANAPC13, ANAPC4, ANAPC7, ANK2, ANKDD1A,
ANKEF1, ANKHD1, ANKHD1-EIF4EBP3, ANKLE2, ANKMY1, ANKRD10, ANKRD12, ANKRD13A, ANKRD13B, ANKRD13C, ANKRD16, ANKRD18DP, ANKRD26, ANKRD31, ANKRD34A, ANKRD36, ANKRD39, ANKRD49, ANKRD50, ANKRD54, ANKRD6, ANKRD9, ANKS6, ANKZF1, ANO7,
ANOS1, ANP32AP1, ANXA1, ANXA2, ANXA3, ANXA5, ANXA9, AOPEP, AP1G1, AP1M1, AP1S2, AP2M1, AP3B1, AP3B2, AP3M1, AP4B1, AP4E1, AP5B1, AP5M1, AP5S1, APBB3, APCDD1, APEH, APEX1, APIP,
APLN, APMAP, APOOL, APPL1, APPL2, APRT, ARAP2, ARCN1, ARF1, ARF5, ARFGAP1, ARFGEF1, ARFGEF2, ARFGEF3, ARFIP1, ARFIP2, ARFRP1, ARG2, ARHGAP17, ARHGAP22, ARHGAP27, ARHGAP29, ARHGAP31, ARHGAP8, ARHGEF10L,
ARHGEF16, ARHGEF18, ARHGEF19, ARHGEF28, ARHGEF40, ARID3A, ARID4A, ARIH1, ARIH2, ARL14EP, ARL16, ARL2BP, ARL5A, ARL5B, ARL6IP1, ARMC1, ARMC2, ARMC7, ARMC9, ARMH4, ARNT2, ARPC2, ARPC5, ARPC5L, ARRB1,
ARRB2, ARRDC2, ARRDC3, ARSG, ARSJ, ARSK, ART1, ART5, AS3MT, ASAH2B, ASAP2, ASAP3, ASB3, ASB6, ASB7, ASCC2, ASCC3, ASMTL-AS1, ASPH, ASTL, ASTN2, ATAD1, ATAD5, ATE1, ATF5,
ATF7IP2, ATG12, ATG16L2, ATG4C, ATG4D, ATL1, ATL3, ATM, ATMIN, ATN1, ATP11B, ATP13A2, ATP1A1, ATP1B2, ATP1B3, ATP2A3, ATP2B4, ATP2C2, ATP5F1B, ATP5F1D, ATP5F1E, ATP6AP1, ATP6AP2, ATP6V0A1, ATP6V0A2,
ATP6V1C1, ATP6V1C2, ATP6V1G1, ATP7A, ATP9A, ATP9B, ATR, ATRIP, ATRN, ATXN1L, ATXN7L1, ATXN7L3, AUNIP, AVIL, AVL9, AVPI1, B2M, B3GALT6, B3GNT3, B3GNT9, B4GALNT1, B4GALT1, B4GALT5, B4GALT7, B9D2,
BACC1, BACE2, BAG3, BAG5, BAGE, BAGE2, BAGE3, BAGE4, BAGE5, BAHD1, BAIAP2, BAX, BAZ1B, BBLN, BBS1, BBS4, BCAR1, BCAR3, BCAT2, BCKDHB, BCL2L11, BCL2L12, BCL2L13, BCL3, BCL7A,
BCL7C, BCLAF1, BCRP2, BDH2, BDKRB2, BEND6, BET1, BEX1, BEX4, BFAR, BHLHE41, BICD1, BICDL3P, BICRAL, BIN1, BIVM, BLMH, BLTP2, BLTP3B, BLVRA, BMF, BMP4, BMP8A, BMPER, BMPR1B,
BMS1, BMS1P4, BNIP3L, BOD1L1, BOK-AS1, BPGM, BPHL, BPTF, BRAF, BRAP, BRCA1, BRCC3, BRF2, BRPF1, BRPF3, BSCL2, BSDC1, BSG, BSN, BSN-DT, BSND, BTBD10, BTBD2, BTBD6, BTD,
BTF3, BTG2, BUD13, C11orf24, C11orf91, C11orf96, C12orf60, C12orf75, C14orf132, C15orf40, C16orf46, C16orf95, C17orf100, C17orf107, C17orf58, C18orf32, C19orf25, C19orf48P, C19orf81, C1D, C1GALT1C1, C1orf210, C1orf74, C1QL1, C1QL4,
C1QTNF6, C20orf144, C20orf204, C21orf91, C22orf23, C2CD2, C2CD2L, C2CD4A, C3orf62, C4orf46, C5orf34, C5orf63, C7orf25, C8G, C8orf33, C8orf48, C8orf82, C9orf72, C9orf78, CA11, CA12, CA2, CA5B, CAB39, CAB39L,
CABCOCO1, CABIN1, CACNA1H, CACNB1, CACNB3, CACYBP, CADM2, CALHM3, CALM1, CALR, CALU, CAMK1D, CAMK2A, CAMK2B, CAMK2D, CAMK2N1, CAMKMT, CAMLG, CAMSAP3, CAMTA2, CANT1, CANX, CAPN10, CAPN5, CAPN9,
CAPS, CAPZA1, CAPZB, CARNS1, CASC2, CASP3, CASP6, CASP7, CASP8AP2, CASP9, CASR, CASTOR3P, CASZ1, CAT, CAV2, CBARP, CBL, CBLB, CBLL1, CBLN3, CBX6, CBX7, CBX8, CCDC102A, CCDC106,
CCDC13, CCDC134, CCDC136, CCDC138, CCDC159, CCDC169, CCDC169-SOHLH2, CCDC17, CCDC174, CCDC180, CCDC181, CCDC191, CCDC24, CCDC32, CCDC38, CCDC42, CCDC43, CCDC57, CCDC6, CCDC62, CCDC66, CCDC74A, CCDC80, CCDC81, CCDC88A,
CCDC93, CCDC97, CCDC9B, CCER1, CCL23, CCM2, CCN2, CCN3, CCNA1, CCNB1IP1, CCNI2, CCNJL, CCNYL1, CCS, CCSER2, CCT3, CCT5, CCT6A, CCT6B, CCT8, CCZ1, CD164, CD164L2, CD46, CD59,
CD81, CD99P1, CDADC1, CDC14A, CDC14B, CDC20, CDC25A, CDC25C, CDC26, CDC37, CDC42BPB, CDC42EP1, CDC42SE2, CDC6, CDC73, CDCA5, CDH1, CDH10, CDH11, CDH18, CDHR4, CDIN1, CDIP1, CDK18, CDK19,
CDK2, CDK20, CDK9, CDKL2, CDKL5, CDKN1B, CDKN1C, CDKN2B, CDKN2B-AS1, CDKN2D, CDKN3, CDPF1, CDS2, CEACAM21, CEACAM5, CEBPD, CEBPG, CEBPZ, CEMIP2, CENATAC, CENPC, CENPF, CENPH, CENPL, CENPO,
CENPQ, CEP104, CEP112, CEP162, CEP170, CEP170B, CEP192, CEP20, CEP290, CEP43, CEP55, CEP68, CEP78, CERS1, CERS5, CES2, CETN3, CFAP126, CFAP141, CFAP144, CFAP157, CFAP161, CFAP20, CFAP20DC, CFAP300,
CFAP36, CFAP410, CFAP43, CFAP44, CFAP53, CFAP68, CFAP69, CFAP92, CFAP97, CGGBP1, CGN, CGREF1, CGRRF1, CHAC2, CHAF1A, CHAF1B, CHAMP1, CHCHD1, CHCHD2, CHCHD4, CHCHD5, CHCHD6, CHD7, CHD8, CHD9,
CHMP4C, CHMP5, CHMP6, CHPF, CHPF2, CHRNA1, CHRNA5, CHST3, CHTOP, CHUK, CIAO1, CIAPIN1, CIB1, CILK1, CIMAP3, CIMIP2A, CINP, CIP2A, CIPC, CIRBP-AS1, CIRSR, CISH, CIT, CITED2, CITED4,
CKAP4, CKB, CKLF, CKLF-CMTM1, CKMT2, CLASP2, CLCN5, CLDN3, CLDN5, CLGN, CLHC1, CLIP1, CLIP2, CLMB, CLNS1A, CLSTN1, CLSTN2, CLTC, CLUH, CLUHP3, CLXN, CMTM3, CMTM7, CMTM8, CNDP2,
CNEP1R1, CNIH2, CNIH3, CNKSR1, CNKSR3, CNNM2, CNOT1, CNOT10, CNOT6, CNP, CNPPD1, CNPY4, CNTLN, COA3, COA4, COA6, COA7, COASY, COCH, COG1, COG8, COL19A1, COL5A1, COL6A2, COL8A2,
COL9A2, COMMD1, COMMD3, COMMD3-BMI1, COMMD4, COMMD9, COMT, COPG1, COPS2, COPS4, COPS6, COPS9, COPZ2, COQ10B, COQ5, COQ9, COTL1, COX11, COX17, COX20, COX5A, COX6A1, COX7A2, COX7B, COX8C,
CPAP, CPEB1, CPEB3, CPNE2, CPNE4, CPOX, CPSF2, CPSF4, CPT1A, CPTP, CPVL, CR2, CRACR2A, CRACR2B, CRAMP1, CRB3, CREB3, CREB3L4, CREBBP, CREBL2, CRIM1, CRISPLD2, CRLS1, CRTC1, CRYBB2P1,
CRYBG2, CSF1, CSNK1A1P1, CSTB, CSTF2T, CSTF3, CT83, CTAGE1, CTBP2, CTC1, CTDNEP1, CTDSP1, CTH, CTNNA1, CTNNAL1, CTNNBL1, CTNND1, CTNS, CTR9, CTSF, CTSH, CTSK, CTSW, CTTNBP2NL, CTU1,
CTU2, CUL3, CUL9, CWC22, CWC25, CWF19L1, CWF19L2, CXCL14, CXXC4, CYB5A, CYB5B, CYB5R5, CYCS, CYFIP2, CYP1A1, CYP2U1, CYP3A5, CYP46A1, CYP4V2, CYRIB, CYSRT1, CYSTM1, CZIB, DAAM1, DAB2,
DAGLA, DAGLB, DAP, DARS2, DAZAP1, DBNDD1, DCAF12, DCAF12L2, DCAF15, DCAF4L2, DCAF7, DCBLD2, DCLK1, DCLRE1C, DCP1A, DCPH1, DCTD, DCTN3, DCTN5, DCUN1D1, DCUN1D4, DDA1, DDB1, DDHD1, DDHD2,
DDIT4, DDIT4L, DDOST, DDX10, DDX11, DDX12P, DDX17, DDX23, DDX31, DDX39A, DDX4, DDX41, DDX43, DDX46, DDX47, DDX5, DDX51, DDX54, DDX6, DDX60L, DECR2, DEDD, DEF6, DEF8, DENND11,
DENND2D, DENND3, DENND4A, DENND5A, DEPDC1, DEPDC4, DEPDC7, DERL1, DESI1, DESI2, DFFB, DGCR6, DGKA, DGKE, DGKQ, DHDDS, DHDH, DHODH, DHRS4L2, DHTKD1, DHX35, DHX37, DHX57, DHX58, DIAPH3,
DICER1, DICER1-AS1, DIDO1, DIMT1, DIRC3, DIS3L2, DISC1, DISP1, DISP3, DLEU2L, DLG5, DLGAP5, DLL1, DLST, DNA2, DNAAF19, DNAAF5, DNAAF8, DNAH10, DNAH11, DNAH6, DNAH7, DNAJA1, DNAJB1, DNAJB14,
DNAJB4, DNAJB6, DNAJC10, DNAJC12, DNAJC21, DNAJC25, DNAJC25-GNG10, DNAJC30, DNAJC8, DNAJC9-AS1, DNAL4, DNASE1, DNM1, DNMBP, DNPH1, DNTTIP1, DNTTIP2, DOCK1, DOCK3, DOCK5, DOCK7, DOLPP1, DONSON, DOT1L, DPAGT1,
DPH2, DPH3, DPH7, DPP7, DPP9, DPY19L2P2, DPY19L2P4, DPY30, DPYD, DPYSL3, DR1, DRAM2, DRAXIN, DRC1, DRC4, DRC5, DRG1, DROSHA, DSC2, DSCC1, DSCR8, DSEL, DTL, DTWD1, DTWD2,
DUS4L, DUSP4, DUSP5, DUSP7, DUSP8, DVL2, DVL3, DYM, DYNC2H1, DYNC2I1, DZANK1, E2F2, E2F8, E4F1, EAF1, EAF2, EAPP, EBPL, ECE1, ECHDC2, ECHS1, ECI1, EDA, EDC3, EDF1,
EDRF1, EEF1A1, EEF1AKMT2, EEF1D, EEF1DP3, EEF2K, EEPD1, EFCAB11, EFCAB13, EFCAB14, EFCAB7, EFHD2, EFL1, EFNA1, EFNB1, EFNB2, EFNB3, EFR3A, EGF, EGFR, EHD1, EHD4, EIF1AX, EIF1B, EIF2AK3,
EIF2B1, EIF2B2, EIF3CL, EIF3E, EIF3H, EIF3I, EIF3J, EIF3L, EIF4EBP3, EIF4H, EIF5B, EIF6, ELF4, ELK4, ELOC, ELOF1, ELOVL7, ELP3, ELP4, EMC3, EMC4, EMC7, EMID1, EML4, EML5,
ENC1, ENDOD1, ENGASE, ENO3, ENOSF1, ENPP1, ENPP5, ENTPD4, ENTR1, ENTREP3, ENY2, EOLA1, EOLA2, EPAS1, EPB41, EPB41L5, EPC2, EPG5, EPHA4, EPHB1, EPHB3, EPHB4, EPHX4, EPM2AIP1, EPN1,
EPN2, EPOP, EPS15L1, EPS8L2, ERC2, ERCC1, ERCC2, ERCC5, ERCC6L2, ERGIC1, ERI2, ERICH1, ERICH6B, ERLN, ERMAP, ERN1, ERO1B, ERP44, ERRFI1, ERVMER34-1, ESRRA, ESYT1, ESYT2, ETF1, ETFA,
ETFDH, ETV1, EVA1C, EVI5L, EXO1, EXO5, EXOC3, EXOC5, EXOSC3, EXOSC7, EXOSC8, EXOSC9, EXTL1, EYA3, EYA4, EZR, F11R, F2RL1, FA2H, FAHD2A, FAM110A, FAM110B, FAM111A, FAM114A1, FAM120AOS,
FAM124B, FAM135A, FAM149B1, FAM162A, FAM167B, FAM168B, FAM171A1, FAM187B, FAM193B, FAM194C, FAM199X, FAM222A, FAM229B, FAM25A, FAM47E-STBD1, FAM53B, FAM66B, FAM76A, FAM86B1, FAM86B2, FAM86C1P, FAM86FP, FAM86HP, FAM89A, FAN1,
FANCD2, FANCG, FANCI, FARP1, FARSB, FASTK, FASTKD1, FASTKD4, FASTKD5, FAU, FAXC, FBL, FBP1, FBXL16, FBXL18, FBXL22, FBXL5, FBXL7, FBXL8, FBXO16, FBXO17, FBXO24, FBXO3, FBXO31, FBXO38,
FBXO4, FBXO42, FBXW2, FCHSD1, FEN1, FER1L4, FERMT2, FEZF1, FGD1, FGF12, FGF13, FGF18, FGF22, FGF7P6, FGF9, FGFR2, FGFR3, FHIT, FHL3, FHOD3, FIBCD1, FICD, FIG4, FILIP1L, FKBP15,
FKBP1B, FKBP2, FKBP7, FKBPL, FLJ22184, FLJ30679, FLJ33065, FLJ36777, FLJ37035, FLJ43390, FLT1, FLVCR2, FLYWCH1, FMC1, FMNL2, FN1, FNBP1L, FNDC3B, FNIP1, FNTA, FOCAD, FOLR3, FOSB, FOXJ2, FOXK1,
FOXK2, FOXM1, FOXP2, FOXP4, FOXR1, FOXRED1, FOXRED2, FPGT, FPGT-TNNI3K, FRA10AC1, FREM2, FREY1, FRMD5, FRMD6-AS1, FSAF1, FSBP, FSCN3, FSIP1, FTH1P3, FTSJ1, FURIN, FUT2BP, FUT9, FUZ, FYN,
FYRD1, FZD1, FZD3, FZD7, G2E3, G3BP1, GAK, GAL, GALM, GALNT11, GALNT12, GALNT18, GALNT5, GAPDHS, GAPVD1, GARRE1, GAS2L3, GAS6-DT, GATB, GATC, GATD1, GBA1LP, GBF1, GCAT, GCC1,
GCC2, GCK, GCNT2, GCOM1, GDF1, GDPD1, GDPD2, GEM, GEMIN4, GEMIN6, GEMIN8, GEN1, GET1, GET4, GFER, GFOD2, GFPT1, GFPT2, GGA1, GGA2, GGACT, GGCX, GGT6, GGT7, GGTA1P,
GID4, GINS1, GINS2, GIPC1, GIPR, GIT1, GJB4, GJB7, GJC2, GLIPR1L1, GLIPR1L2, GLIPR2, GLMN, GLOD4, GLRA3, GLRX, GLRX3, GLT8D1, GLTP, GLUD1, GLUD2, GLYCTK, GMCL2, GMEB1, GMPPB,
GMPR2, GNA13, GNAI2, GNAI3, GNAS, GNAZ, GNB1, GNG10, GNL3, GNL3L, GNMT, GNPAT, GNPDA2, GNPTG, GNRHR2, GNS, GOLGA3, GOLGB1, GOLPH3, GOLPH3L, GOLT1A, GOLT1B, GON4L, GORAB, GOSR2,
GP6, GPAM, GPAT4, GPATCH2, GPATCH4, GPBP1, GPC5, GPCPD1, GPD1, GPHA2, GPKOW, GPN3, GPR101, GPR155, GPR176, GPR20, GPR39, GPR63, GPRASP3, GPRC5C, GPRIN1, GPS1, GPSM1, GPSM2, GPT2,
GRAMD2A, GRB10, GRHL2, GRHPR, GRIK2, GRIN2D, GRIPAP1, GRK5, GRM2, GRM3, GRPEL1, GRPEL2, GSC, GSE1, GSEC, GSN, GSTCD, GSTM4, GSTT1, GSTT2, GSTT2B, GSTZ1, GTF2A2, GTF2E1, GTF2F1,
GTF2F2, GTF2H2, GTF2H2B, GTF2H2C, GTF2H2C_2, GTF2H5, GTF2IRD1, GTF3A, GTF3C5, GTPBP10, GTPBP4, GTSE1-DT, GUCY2EP, GUK1, GULP1, GUSBP1, GUSBP2, H2BC10, H2BC11, H2BC15, HACD1, HACD3, HAP1, HARS1, HARS2,
HAS3, HAT1, HAUS4, HAUS6, HAUS8, HAX1, HBA1, HBEGF, HCFC2, HCG25, HCG4, HCN3, HCST, HDAC5, HDGFL3, HDHD2, HDIP1, HDLBP, HDX, HEATR1, HEATR5A, HEATR5B, HEBP2, HECW2, HEG1,
HELB, HELLS, HELQ, HELZ2, HEMK1, HERC3, HERC5, HES2, HES7, HEY2, HEYL, HGS, HHEX, HIGD2B, HINFP, HINT3, HIVEP1, HK3, HLA-DRB5, HLA-L, HMCES, HMCN1, HMGA1P7, HMGB1, HMGB2,
HMGB3, HMGCR, HMGCS1, HMGN2, HMGN4, HMGXB3, HNRNPA1L2, HNRNPA3, HNRNPC, HNRNPH2, HNRNPH3, HNRNPM, HNRNPR, HOGA1, HOMER2, HOOK1, HOTTIP, HOXA13, HOXA4, HOXB3, HOXD11, HPCAL4, HPDL, HR, HRH2,
HS3ST1, HS6ST3, HSBP1, HSBP1L1, HSD11B2, HSD17B10, HSD17B11, HSD17B7, HSDL2, HSF2, HSF2BP, HSH2D, HSPA4L, HSPA5, HSPA9, HSPB6, HSPBAP1, HSPG2, HTR7, HTR7P1, HYCC2, HYI, HYKK, HYMAI, IBA57,
IBTK, ICMT, ICOSLG, ID2B, IDH2, IDH3B, IDH3G, IDI1, IER3, IFI30, IFIH1, IFITM10, IFNAR1, IFT122, IFT52, IFT54, IFT88, IFTAP, IGFBP2, IGFBP5, IGFBP7, IGHMBP2, IGSF1, IGSF11, IGSF3,
IKBKB, IKBKG, IL10RB, IL11RA, IL13RA1, IL17C, IL17RC, IL18, IL4I1, IL6ST, ILKAP, IMPDH1, INAVA, ING4, ING5, INHBB, INIP, INO80, INO80B, INO80B-WBP1, INPP4A, INPP5E, INPP5K, INSIG1, INSIG2,
INSL6, INTS1, INTS13, INTS14, INTS3, INTS5, INTS8, INTU, IP6K1, IPO13, IPPK, IQCC, IQCK, IQGAP1, IQSEC2, IRAK4, IREB2, IRF1, IRF2BP1, IRF5, IRF6, IRF8, IRS2, IRS4, ISM2,
ISOC1, IST1, ITFG1, ITGA1, ITGA2B, ITGAE, ITGAV, ITGB1, ITGB4, ITGB8, ITM2C, ITPKB, ITPKC, IWS1, JAG2, JAK1, JAKMIP2, JMJD4, JMJD6, JMY, JPX, JRK, JRKL, JUND, KANK2,
KANK3, KANSL3, KAT6B, KAT8, KAZN, KBTBD11, KBTBD4, KBTBD6, KCNF1, KCNG1, KCNIP3, KCNJ11, KCNK1, KCNK15, KCNK5, KCNK6, KCNK7, KCNN2, KCNN4, KCNRG, KCTD13, KCTD21, KCTD5, KCTD6, KDELR3,
KDF1, KDM1A, KDM3A, KDM4A, KDM4B, KDM5A, KDM5C, KHDC4, KHDRBS3, KHK, KHSRP, KIAA0319, KIAA0586, KIAA0825, KIAA0930, KIAA2013, KIF12, KIF13B, KIF14, KIF15, KIF16B, KIF1B, KIF22, KIF2A, KIF2C,
KIF3A, KIF3B, KIF3C, KIF4A, KIF6, KIF9, KIT, KITLG, KIZ, KLC3, KLC4, KLF10, KLF12, KLF14, KLF16, KLF2, KLF3, KLF8, KLHDC10, KLHDC7A, KLHDC8B, KLHL12, KLHL18, KLHL2, KLHL32,
KLHL42, KLHL5, KLHL7, KLK1, KLK12, KLK6, KLK7, KLRG2, KMT5A, KNDC1, KNL1, KNOP1, KPNA4, KPNB1, KRABD4, KRAS, KRCC1, KREMEN1, KREMEN2, KRIT1, KRR1, KRT19, KRTAP10-5, KRTAP9-2, KXD1,
L3MBTL3, LACTB2, LAD1, LAMA4, LAMB3, LAMTOR1, LAMTOR3, LARP1, LAS1L, LBX2, LCA5, LCLAT1, LCORL, LDB1, LDHC, LDLRAD4, LEF1, LEMD3, LENEP, LEO1, LEPROT, LEPROTL1, LETM2, LGR4, LHX2,
LHX4, LIAT1, LILRA4, LIMA1, LIN52, LIN54, LIN7C, LINC00052, LINC00200, LINC00265, LINC00466, LINC00472, LINC00482, LINC00494, LINC00526, LINC00574, LINC00652, LINC00921, LINC00954, LINC01446, LINC01530, LINC01547, LINC01550, LINC01963, LINC02908,
LIPH, LITAF, LIX1L, LLGL1, LLPH, LMBRD2, LMLN, LMNB2, LNP1, LOC100129027, LOC100129138, LOC100129427, LOC100130581, LOC100130872, LOC100131067, LOC100131193, LOC100131347, LOC100131434, LOC100131564, LOC100131691, LOC100132215, LOC100132707, LOC100133091, LOC100216546, LOC100268168,
LOC100272217, LOC100272228, LOC100286844, LOC100287015, LOC100287177, LOC100287482, LOC100288748, LOC100288846, LOC100289178, LOC100289495, LOC100499467, LOC100499484, LOC100499489, LOC100505549, LOC100505715, LOC100505738, LOC100505826, LOC100505894, LOC100506409, LOC100506428, LOC100506660, LOC100506714, LOC100506844, LOC100507217, LOC100507246,
LOC100507299, LOC100507462, LOC100507501, LOC100507564, LOC100507589, LOC100507634, LOC100630918, LOC144486, LOC147804, LOC148189, LOC150197, LOC151009, LOC151534, LOC202781, LOC220729, LOC254099, LOC282997, LOC283050, LOC283688, LOC284023, LOC284080, LOC284385, LOC284408, LOC284648, LOC285441,
LOC285965, LOC286002, LOC338758, LOC339290, LOC339803, LOC344595, LOC386758, LOC387723, LOC388588, LOC388906, LOC391322, LOC400604, LOC400794, LOC401052, LOC401074, LOC401109, LOC401588, LOC407835, LOC440040, LOC440288, LOC440434, LOC541471, LOC550643, LOC554206, LOC642361,
LOC642846, LOC643770, LOC645166, LOC645206, LOC645212, LOC645513, LOC646471, LOC646762, LOC646851, LOC647012, LOC647323, LOC648987, LOC728190, LOC728392, LOC728407, LOC728730, LOC728739, LOC729176, LOC729234, LOC729668, LOC729852, LOC729966, LOC730102, LOC730668, LOC81691,
LOC92249, LOX, LPAR5, LPCAT1, LPCAT3, LPGAT1, LPIN3, LRAT, LRG1, LRRC10B, LRRC26, LRRC40, LRRC47, LRRC73, LRRC8B, LRRFIP2, LRRIQ3, LRRK1, LRRK2, LRRN4CL, LRWD1, LSM1, LSM14A, LSM7, LTA4H,
LTBP1, LTC4S, LTO1, LTV1, LUC7L3, LUZP1, LUZP6, LY6S-AS1, LYAR, LYN, LYPLA2, LYRM7, LYSET, LYSMD2, LZTFL1, MACC1, MACO1, MACROD2-AS1, MAD1L1, MAD2L1BP, MAEA, MAEL, MAF, MAFG-AS1, MAFK,
MAGEA6, MAGED1, MAGED4, MAGEH1, MAGOH, MAGOHB, MAGT1, MAK, MALSU1, MAML1, MAMLD1, MAN1A1, MAN2B1, MAN2B2, MANBA, MANSC1, MAP1S, MAP2, MAP2K1, MAP2K2, MAP2K6, MAP3K14, MAP3K4, MAP3K5, MAP3K8,
MAP3K9, MAP4K1, MAP4K4, MAP6D1, MAPK1, MAPK10, MAPK8IP2, MAPKAP1, MAPKAPK3, MAPKAPK5, MAPKAPK5-AS1, MAPRE3, MARCHF2, MARCHF4, MARCHF6, MARCHF7, MARCKS, MARCKSL1, MARF1, MARK1, MARK4, MAST2, MASTL, MATCAP1, MATCAP2,
MATN2, MATN3, MAU2, MAVS, MBD5, MBNL2, MBOAT1, MBP, MC4R, MCCC2, MCM10, MCM2, MCM3AP-AS1, MCM5, MCMBP, MCOLN1, MCOLN2, MCOLN3, MCPH1, MCRIP1, MCRIP2, MCTS2, MCUB, MDM4, ME1,
ME2, MECP2, MECR, MED1, MED10, MED12, MED15, MED18, MED21, MED23, MED24, MED28, MED30, MED31, MED4, MED8, MEF2B, MEF2C, MEGF6, MEGF8, MEIS3, MEIS3P1, MELK, MEMO1, METAP1,
METTL13, METTL14, METTL15, METTL16, METTL23, METTL25, METTL27, METTL3, METTL5, METTL6, METTL9, MFHAS1, MFSD12, MGAT2, MGC16275, MGC72080, MGLL, MICAL2, MICALL1, MID1IP1, MIEF1, MIMS1, MINDY2, MINDY4, MIOS

Gene list: POLR2A MCF-7 hg19
